PMC7602614 F3
Homo sapiens, Enrichr library PFOCR Pathways 2023

Study: PMC7602614
Set type: genes read from a pathway figure of a published paper
Resource: https://pfocr.wikipathways.org/

Genes (10):
- ABCC2 (ATP binding cassette subfamily C member 2)
- ABCC6 (ATP binding cassette subfamily C member 6)
- HGF (hepatocyte growth factor)
- HIF1A (hypoxia inducible factor 1 subunit alpha)
- MMP1 (matrix metallopeptidase 1)
- MMP1A
- NANOG (Nanog homeobox)
- SOX2 (SRY-box transcription factor 2)
- STAT3 (signal transducer and activator of transcription 3)
- TWIST1 (twist family bHLH transcription factor 1)
